Phenotype: utilization of carbon source: normal (glycerol)
Species: Candida albicans SC5314
Database: Candida Genome Database phenotype annotations
Parent terms: is a utilization of carbon source: normal

Genes whose perturbation gives this phenotype (3):
- ADR1 (DNA-binding transcription factor): null, homozygous diploid, classical genetics PMID:19700635
- CAT8 (DNA-binding transcription factor): null, homozygous diploid, classical genetics PMID:19700635
- GAL4 (galactose-responsive transcription factor): null, homozygous diploid, classical genetics PMID:17540568
